Organism: Homo sapiens
Source: Human Reference Atlas ASCT+B tables
Organ: kidney
References: PMID:31249312, PMCID:PMC6597610; https://doi.org/10.1038/s41467-019-10861-2; PMID:31689386; https://doi.org/10.1016/j.devcel.2019.10.005; https://doi.org/10.1038/s41586-020-2941-1

Gene markers (6):
- SLC17A1 (solute carrier family 17 member 1)
- AQP1 (aquaporin 1 (Colton blood group))
- SATB2 (SATB homeobox 2)
- MOGAT1 (monoacylglycerol O-acyltransferase 1)
- SLC5A11 (solute carrier family 5 member 11)
- SLC22A7 (solute carrier family 22 member 7)

Protein markers (1):
AQP1

Cell type: Proximal Tubule Cell Epithelial Segment 3, kidney
Located in: proximal straight tubule segment 3
